Therapeutic Target Database, successful target

Drugs by highest clinical status
Approved: Galsulfase (modulator)

Function: Removes sulfate groups from chondroitin-4-sulfate (C4S) and regulates its degradation (PubMed:19306108). Involved in the regulation of cell adhesion, cell migration and invasion in colonic epithelium (PubMed:19306108). In the central nervous system, is a regulator of neurite outgrowth and neuronal plasticity, acting through the control of sulfate glycosaminoglycans and neurocan levels.
EC number: EC 3.1.6.12
Class: Sulfuric ester hydrolase
Synonyms: Nacetylgalactosamine4sulfatase; G4S; ASB; ARSB
Gene: ARSB
Target: N-acetylgalactosamine-4-sulfatase (G4S)
